5-diphosphoinositol pentakisphosphate 1-kinase activity
Dictyostelium discoideum, Gene Ontology annotations

Catalysis of the reaction: ATP + 1D-myo-inositol 5-diphosphate pentakisphosphate = ADP + 1D-myo-inositol bisdiphosphate tetrakisphosphate.

Identifier: GO:0033857
Parent terms: is a diphosphoinositol pentakisphosphate kinase activity
Aspect: molecular function
Evidence codes: IMP mutant phenotype

Genes annotated directly (1):
- DDB_G0284617 (hypothetical protein): enables, IMP PMID:34782304
